Organism: Homo sapiens
Source: miEAA, MNDR precursor

microRNAs (141):
hsa-let-7a-1 hsa-let-7a-2 hsa-let-7a-3 hsa-let-7f-1 hsa-let-7f-2 hsa-mir-1-1 hsa-mir-1-2 hsa-mir-101-1 hsa-mir-101-2 hsa-mir-103a-1 hsa-mir-103a-2 hsa-mir-103b-1 hsa-mir-103b-2 hsa-mir-105-1 hsa-mir-105-2 hsa-mir-1184-1 hsa-mir-1233-1 hsa-mir-1233-2 hsa-mir-124-1 hsa-mir-124-2 hsa-mir-124-3 hsa-mir-125b-1 hsa-mir-125b-2 hsa-mir-128-1 hsa-mir-128-2
hsa-mir-1285-1 hsa-mir-1285-2 hsa-mir-129-1 hsa-mir-129-2 hsa-mir-1302-1 hsa-mir-1302-2 hsa-mir-1302-3 hsa-mir-1302-4 hsa-mir-1302-5 hsa-mir-1302-6 hsa-mir-1302-7 hsa-mir-1302-8 hsa-mir-133a-1 hsa-mir-133a-2 hsa-mir-135a-1 hsa-mir-135a-2 hsa-mir-138-1 hsa-mir-138-2 hsa-mir-151a hsa-mir-153-1 hsa-mir-153-2 hsa-mir-16-1 hsa-mir-16-2 hsa-mir-181a-1 hsa-mir-181a-2
hsa-mir-181b-1 hsa-mir-181b-2 hsa-mir-194-1 hsa-mir-194-2 hsa-mir-196a-1 hsa-mir-196a-2 hsa-mir-1972-1 hsa-mir-199a-1 hsa-mir-199a-2 hsa-mir-19b-1 hsa-mir-19b-2 hsa-mir-203a hsa-mir-218-1 hsa-mir-218-2 hsa-mir-24-1 hsa-mir-24-2 hsa-mir-26a-1 hsa-mir-26a-2 hsa-mir-29b-1 hsa-mir-29b-2 hsa-mir-30c-1 hsa-mir-30c-2 hsa-mir-3130-1 hsa-mir-3130-2 hsa-mir-3179-1
hsa-mir-3179-2 hsa-mir-3179-3 hsa-mir-320b-1 hsa-mir-320b-2 hsa-mir-320c-1 hsa-mir-320c-2 hsa-mir-320d-1 hsa-mir-320d-2 hsa-mir-329-1 hsa-mir-329-2 hsa-mir-371a hsa-mir-376a-1 hsa-mir-376a-2 hsa-mir-378d-1 hsa-mir-378d-2 hsa-mir-450a-1 hsa-mir-450a-2 hsa-mir-451a hsa-mir-486-1 hsa-mir-509-1 hsa-mir-509-2 hsa-mir-509-3 hsa-mir-512-1 hsa-mir-512-2 hsa-mir-513a-1
hsa-mir-513a-2 hsa-mir-514a-1 hsa-mir-514a-2 hsa-mir-514a-3 hsa-mir-515-1 hsa-mir-515-2 hsa-mir-516a-1 hsa-mir-516a-2 hsa-mir-516b-1 hsa-mir-516b-2 hsa-mir-518a-1 hsa-mir-518a-2 hsa-mir-519a-1 hsa-mir-519a-2 hsa-mir-521-1 hsa-mir-521-2 hsa-mir-526a-1 hsa-mir-526a-2 hsa-mir-548a-1 hsa-mir-548a-2 hsa-mir-548a-3 hsa-mir-548d-1 hsa-mir-548d-2 hsa-mir-550a-1 hsa-mir-550a-2
hsa-mir-550a-3 hsa-mir-550b-1 hsa-mir-550b-2 hsa-mir-663a hsa-mir-664a hsa-mir-7-1 hsa-mir-7-2 hsa-mir-7-3 hsa-mir-9-1 hsa-mir-9-2 hsa-mir-9-3 hsa-mir-92a-1 hsa-mir-92a-2 hsa-mir-941-1 hsa-mir-941-3 hsa-mir-941-4

microRNA set: Carcinoma Ehrlich Tumor
